# acyl-CoA oxidase activity

Organism: Gallus gallus
Source: Gene Ontology annotations
Aspect: molecular function
Evidence codes: IEA electronic annotation

Catalysis of the reaction: a 2,3-saturated acyl-CoA + O2 = a (2E)-enoyl-CoA + H2O2.

Genes annotated directly (3):
- ACOX1 (acyl-CoA oxidase 1): enables, IEA
- ACOX2 (acyl-CoA oxidase 2): enables, IEA
- ACOX3 (acyl-CoA oxidase 3, pristanoyl): enables, IEA

Further genes annotated to more specific terms (1):
- ACAA1 (acetyl-CoA acyltransferase 1)

Identifier: GO:0003997
Parent terms: is a oxidoreductase activity, acting on the CH-CH group of donors, oxygen as acceptor
Child terms with annotated genes: pristanoyl-CoA oxidase activity (1); long-chain fatty acyl-CoA oxidase activity (3)
